Organism: Homo sapiens
Source: miEAA, miRWalk GO mature

microRNAs (236):
hsa-miR-24-3p, hsa-miR-191-5p, hsa-miR-940, hsa-miR-449a, hsa-miR-524-5p, hsa-miR-937-3p, hsa-miR-200c-3p, hsa-miR-224-5p, hsa-miR-146b-3p, hsa-let-7f-5p, hsa-miR-1908-5p, hsa-miR-128-3p, hsa-miR-519c-3p, hsa-let-7c-5p, hsa-miR-134-5p, hsa-miR-181b-5p, hsa-miR-15b-5p, hsa-miR-342-3p, hsa-miR-320a-3p, hsa-miR-30e-5p, hsa-miR-498-5p, hsa-miR-30b-5p, hsa-miR-25-3p, hsa-miR-93-5p, hsa-miR-630,
hsa-miR-149-5p, hsa-let-7e-5p, hsa-miR-9-5p, hsa-miR-23a-3p, hsa-miR-222-3p, hsa-miR-193b-3p, hsa-miR-24-2-5p, hsa-miR-520g-3p, hsa-miR-138-5p, hsa-miR-143-3p, hsa-miR-661, hsa-miR-125b-5p, hsa-miR-34c-5p, hsa-miR-155-3p, hsa-miR-320b, hsa-miR-744-5p, hsa-miR-17-5p, hsa-miR-30e-3p, hsa-miR-32-5p, hsa-miR-29c-3p, hsa-miR-652-3p, hsa-miR-106a-5p, hsa-miR-30c-5p, hsa-miR-324-5p, hsa-miR-103a-3p,
hsa-miR-1301-3p, hsa-miR-146a-5p, hsa-miR-20a-5p, hsa-miR-3934-5p, hsa-miR-376a-5p, hsa-miR-7-5p, hsa-miR-107, hsa-miR-152-3p, hsa-miR-361-5p, hsa-mir-31, hsa-miR-195-5p, hsa-miR-373-3p, hsa-miR-142-3p, hsa-miR-935, hsa-miR-330-5p, hsa-miR-96-5p, hsa-miR-106b-3p, hsa-miR-769-5p, hsa-miR-1296-5p, hsa-miR-375-3p, hsa-miR-548b-3p, hsa-miR-362-3p, hsa-miR-148b-3p, hsa-miR-137-3p, hsa-miR-204-5p,
hsa-miR-147a, hsa-miR-425-3p, hsa-miR-34b-5p, hsa-miR-296-3p, hsa-let-7a-5p, hsa-miR-20b-5p, hsa-miR-377-3p, hsa-miR-326, hsa-miR-423-3p, hsa-miR-185-5p, hsa-miR-766-3p, hsa-miR-335-5p, hsa-miR-671-5p, hsa-miR-34a-5p, hsa-miR-18a-5p, hsa-miR-199b-5p, hsa-miR-615-3p, hsa-mir-328, hsa-miR-218-5p, hsa-miR-1228-3p, hsa-miR-455-3p, hsa-miR-205-5p, hsa-miR-1260b, hsa-miR-215-5p, hsa-miR-100-5p,
hsa-miR-3943, hsa-miR-106b-5p, hsa-miR-378a-5p, hsa-miR-15a-5p, hsa-miR-378a-3p, hsa-miR-182-5p, hsa-miR-503-5p, hsa-miR-181c-5p, hsa-miR-92a-3p, hsa-miR-98-5p, hsa-miR-320c, hsa-miR-590-3p, hsa-miR-301b-3p, hsa-miR-383-5p, hsa-miR-338-3p, hsa-miR-421, hsa-miR-30d-5p, hsa-miR-451a, hsa-miR-192-5p, hsa-miR-1227-3p, hsa-miR-130b-3p, hsa-miR-146b-5p, hsa-miR-126-3p, hsa-miR-372-3p, hsa-miR-1-3p,
hsa-miR-197-3p, hsa-miR-19b-3p, hsa-miR-542-3p, hsa-miR-99a-5p, hsa-miR-22-3p, hsa-miR-424-5p, hsa-miR-769-3p, hsa-miR-26a-5p, hsa-miR-877-5p, hsa-let-7d-5p, hsa-miR-133b, hsa-miR-200b-3p, hsa-miR-887-3p, hsa-miR-148a-3p, hsa-miR-125a-3p, hsa-miR-1226-3p, hsa-miR-302d-3p, hsa-miR-19a-3p, hsa-miR-504-5p, hsa-miR-345-5p, hsa-miR-339-5p, hsa-miR-99b-5p, hsa-miR-18a-3p, hsa-miR-30a-5p, hsa-miR-616-3p,
hsa-miR-200a-3p, hsa-miR-629-5p, hsa-miR-454-3p, hsa-miR-1180-3p, hsa-miR-221-3p, hsa-miR-122-5p, hsa-miR-296-5p, hsa-miR-625-5p, hsa-miR-140-5p, hsa-miR-330-3p, hsa-miR-93-3p, hsa-miR-210-3p, hsa-miR-346, hsa-miR-21-5p, hsa-miR-199a-3p, hsa-miR-92b-3p, hsa-miR-141-3p, hsa-miR-125a-5p, hsa-miR-744-3p, hsa-miR-27a-3p, hsa-miR-124-3p, hsa-miR-196a-5p, hsa-mir-186, hsa-miR-181d-5p, hsa-miR-501-5p,
hsa-miR-29a-3p, hsa-miR-633, hsa-miR-133a-3p, hsa-miR-1229-3p, hsa-miR-155-5p, hsa-miR-365a-3p, hsa-miR-203a-3p, hsa-miR-29b-3p, hsa-miR-34b-3p, hsa-miR-196b-5p, hsa-miR-23b-3p, hsa-miR-33a-5p, hsa-miR-27b-3p, hsa-miR-199a-5p, hsa-miR-301a-3p, hsa-miR-483-3p, hsa-miR-302a-3p, hsa-miR-101-3p, hsa-miR-342-5p, hsa-miR-10a-5p, hsa-miR-145-5p, hsa-miR-132-3p, hsa-miR-760, hsa-miR-214-3p, hsa-miR-331-3p,
hsa-miR-425-5p, hsa-miR-765, hsa-miR-19b-1-5p, hsa-miR-340-5p, hsa-miR-484, hsa-miR-628-3p, hsa-miR-489-3p, hsa-let-7b-5p, hsa-miR-340-3p, hsa-miR-505-3p, hsa-miR-520h, hsa-miR-223-3p, hsa-miR-186-5p, hsa-miR-941, hsa-miR-3176, hsa-miR-423-5p, hsa-miR-26b-5p, hsa-miR-16-5p, hsa-miR-31-5p, hsa-miR-130a-3p, hsa-miR-429, hsa-miR-135a-5p, hsa-miR-708-5p, hsa-miR-136-5p, hsa-miR-193a-3p,
hsa-miR-877-3p, hsa-miR-150-5p, hsa-miR-324-3p, hsa-miR-153-3p, hsa-miR-181a-5p, hsa-miR-598-3p, hsa-miR-183-5p, hsa-miR-17-3p, hsa-miR-193a-5p, hsa-miR-497-5p, hsa-miR-328-3p

microRNA set: GO0042803 protein homodimerization activity
